# MP_DUCTUS_VENOSUS_STENOSIS

Organism: Mus musculus
Source: MSigDB 2026.2.Mm, Mammalian Phenotype Ontology

abnormal narrowing or constriction of the lumen of the embryonic connection between the portal vein and inferior vena cava formed by the left umbilical vein that allows oxygenated blood to bypass the developing liver during the time when this connection is normally open; this normally closes during develpment to adulthood

Members (9):
- 1700067K01Rik (RIKEN cDNA 1700067K01 gene)
- Trp53bp2 (transformation related protein 53 binding protein 2)
- Setd5 (SET domain containing 5)
- Chtop (chromatin target of PRMT1)
- Chst11 (carbohydrate sulfotransferase 11)
- Traf6 (TNF receptor-associated factor 6)
- Nsun2 (NOL1/NOP2/Sun domain family member 2)
- B9d2 (B9 protein domain 2)
- Slc25a20 (solute carrier family 25 (mitochondrial carnitine/acylcarnitine translocase), member 20)

Exact source: MP:0013842
